Organism: Homo sapiens
Source: Harmonizome dataset TargetScan Predicted Conserved microRNA Targets
Set type: microRNA
Association: target gene-microRNA associations predicted using conserved miRNA seed sequences
Measurement: association by computational motif search

Genes (896):
IRAG2, LDLRAD4, DACT1, GPR22, ASB5, HNRNPH1, DHX40, PRKAA2, TESC, RAN, ITPK1, QSER1, MAOA, PARP11, FAM217B, CBX4, PTPRJ, CTNND2, FKTN, TTLL11, FKBP5, WNK1, TNFRSF21, DIS3, ELAPOR1,
GFI1, S1PR3, LHX2, ANKRD7, PTEN, DDIT4, ZRANB2, ARHGAP20, DORIP1, ZFAND3, RPL36A-HNRNPH2, HSPA13, TGFB2, EFCAB14, KAT2B, ZNF697, HOXC9, RBM20, UBE2Z, RBM27, BRINP1, USP32, HSPA5, EPB41L2, PEG3,
MINK1, ATRN, CDC42, RIOX1, ZNF319, TEX261, EPOP, RADIL, GRAMD4, HNRNPH2, DCDC2, ZNF503, SAMD4A, SNRPF, PRRC2A, REV1, DDHD2, MAST4, SHISA9, ABCA2, NEUROD6, DDX3X, NEGR1, TMED9, NAT14,
WDTC1, KLF5, DPP8, ARHGEF7, CBFA2T2, MCMBP, POU3F1, RHBDL3, ACTR10, ATF7IP2, WASHC4, NAALADL2, MTCL3, NCOA1, VDAC2, AGPS, SENP5, RIMKLB, GAP43, ZMYM3, MED12L, ZNF280C, CEP43, MORF4L1, MGAT2,
ETS1, KMT2D, RAI2, CLCN5, ATP7A, SATB1, TNFRSF1B, PI15, YTHDC1, MYLK, CMTM8, DNAJC3, HSDL2, PPP4C, CYB5B, MTA3, GRIA3, DCAF6, FGD6, SNRPB2, GLIS3, CHD6, ST8SIA2, SNRPD1, GAL3ST4,
SFPQ, CACNA1D, MVB12B, NR6A1, NAP1L1, RICTOR, UBE2Q1, ATP8A2, LPCAT3, ELOVL7, NYAP2, DDX3Y, RUNDC3B, RASD2, PSME3, CEP85L, BMI1, SCD, EPC2, NABP1, DNAJC14, COMMD3-BMI1, CELF1, ROBO2, PHC3,
EPB41L4B, DSEL, PHF14, UBN2, ZFAND5, TMEM183BP, SUPT16H, SALL1, TNRC18, ZBTB37, DYRK1A, MAPK10, SPICE1, ZFX, FAM133B, IRS1, PHF21A, TMEM183A, PAIP1, RHEB, RFX4, FAM169A, MBTD1, C2CD4C, BIN3,
HNRNPUL2, BCL11B, POU6F1, PPP1CB, ANAPC1, MTMR12, XRN1, THRB, R3HDM2, PAQR9, ZFHX4, RUNX3, CDK6, GABRA1, ARK2N, VPS13D, TMEM101, GAD2, FUBP1, FBXO11, RPRD1A, SH2D2A, ADAMTSL1, ZNF451, PCLAF,
BMP7, SDHC, TTPAL, NR2F2, VAX1, CPSF6, CSNK1E, ACTC1, ZNF831, FOXC1, CFAP44, SOX9, CEP63, SKIDA1, HP1BP3, SMAD9, ARMC8, CDC34, ADAM12, UNC13C, LARGE1, MAML3, CREB5, ADGRB3, U2SURP,
BTF3L4, ST3GAL5, HBEGF, HNRNPF, SP1, AMOT, PRR7, ANKRD13C, CAMK2G, TWF1, ZBTB14, CDCA7, ELK1, PDCD10, MTHFD2L, TGFBR3, LIMCH1, BRD2, FRMPD4, SZRD1, KHSRP, SIAH1, EMSY, MEAF6, NKX2-1,
AP3M1, GCC2, ZHX2, FNBP1L, TANC2, ILF3, ZFP64, TSC22D3, CPNE4, ARHGAP44, KCNIP1, CD109, PCDH9, SLC22A5, SEL1L, ZCCHC8, TUBB, ADAMTS3, TMT1A, MECOM, UBAP1, CACNA1B, ADAMTS18, PDE7A, JOSD1,
BARX2, LRTM2, RANBP9, SNAP25, BDNF, MBLAC2, SRSF10, SSX2IP, HERC3, RYBP, NAB2, MIA3, ATP2B2, P3H1, TACSTD2, MLYCD, ZNF740, GPD1, NFAT5, SMOC1, MSX1, TMEM268, VGLL4, B3GALNT2, DAG1,
CNR1, SOX5, MINAR1, MPRIP, RBM41, SLC8A1, TNC, CUX1, PPP2R2C, YTHDC2, SNRPB, KCMF1, SGK1, RCOR1, TAF1, SOX1, PCGF5, IREB2, LINC02872, TRIM37, ZBTB18, NSUN5, SLC7A14, TENM2, SRGAP1,
ATG4C, SOX13, DPF1, STAT1, SPTBN1, FAM135B, BCORL1, CNBP, YTHDF3, RHOQ, CDH1, ETF1, RAPGEF6, LDLRAD3, SEPTIN7, CCNT2, IGF2BP1, PDS5A, XYLT1, RGMA, ZNF518B, NACC2, RAD18, IRF2BPL, RBPMS2,
CISD3, NFYB, PRELID3B, ELAVL1, SPARC, TRAF7, PAFAH1B2, ZCCHC14, PRIM2, MANEA, ABHD2, PRUNE1, TMEM135, TMEFF2, HSP90AA1, CDYL2, SHROOM4, ZMAT1, E2F2, CREBBP, FAM43A, COQ7, SGCE, PLEKHA2, UBN1,
RNF41, BICRAL, USP27X, F11R, LHFPL3, ZSWIM6, ID1, SPPL3, CYP26B1, TNFAIP8, ABTB3, DBI, IGF1, ABCE1, PDE4D, FIGNL2, AP1G1, SNRPG, ARC, IP6K3, JDP2, SENP6, SLC6A15, TRIM13, PSMA5,
USP30, CLASP1, SHMT2, NOTCH1, PLAGL2, LCLAT1, TMEM154, NEK7, IPCEF1, PER2, PLXNA2, MARCKS, CEP85, RAP1GAP2, DENND1B, ABHD13, RPGRIP1L, PHF19, NRF1, SATB2, PORCN, PRKAR1A, PAQR3, MAP3K1, PIGU,
PLPPR4, STK38L, STRN, CYLD, FRA10AC1, RBX1, FGFRL1, FAT4, CCAR1, LUC7L3, NMT2, POLDIP3, PPP1R9A, MYEF2, DLL1, FOXG1, EVC2, CCDC92, PTPRA, DMRT1, HIPK1, HIVEP2, SVEP1, AP4E1, PTAR1,
CNKSR3, BTG2, STMN2, CEP350, TET3, SLC14A1, DICER1, MED12, INPP5F, STAG2, EMX2, SORCS1, NIPAL3, TTC21B, SLC37A1, SP5, ANTXR2, YEATS2, ACTA1, PPME1, NWD2, SAMD4B, BZW1, KCNQ4, CDC73,
NKAIN2, MLLT1, FADS1, CKAP4, SCN8A, QSOX1, HMGCLL1, CLDN18, RNF4, EIF1AX, CD164, GABBR2, THSD7A, MYT1, ACSL6, PTPRF, CCNA2, TMEM132C, TFAP4, GAS1, RAB2A, RFFL, NOD1, MBNL2, BCL11A,
CLMN, ZNF532, PTPRE, ZNF280B, YME1L1, PLXNA4, SYT11, PHF1, RCBTB1, NCAM2, SCG2, HYCC2, ACTR2, MACROD2, SLC12A2, NETO1, ADGRL2, LTN1, ADNP2, SPG11, NSD2, SLC2A1, KANSL1, SP2, GSE1,
STX7, LRP1B, MIB1, CFLAR, SLIT1, MIDN, LRRK1, VCL, BMPR1B, CXCL6, ATXN7L1, SNCA, ARIH1, TIMP2, BIVM, WIPF1, PEX13, CPEB4, APPBP2, GCOM1, CDK14, MOB3B, MTRNR2L1, TMEM39B, KREMEN1,
FOXK2, MPHOSPH9, ABHD17C, FZD8, MAP3K2, REEP1, JAZF1, TEAD1, REPS1, PRKCA, LLGL1, DCLRE1B, AASS, DOK6, PDE8B, HOXC8, IRF2BP2, DGKB, FGFR1OP2, ANKS1A, SLC26A4, SNX29, BAZ2B, EHF, SLF2,
ERBB4, PLEKHG2, VAT1L, SLC26A7, PTPRD, NPAS2, ARHGEF17, PLCH1, LRRC57, FAM120A, FRAS1, DMD, ANKRD33B, C11orf58, NHLRC3, KCNN3, SWT1, MEX3C, CRIM1, NSG2, NRXN1, CAMK2A, ZNF281, CDKL3, ZFAND4,
GLI3, PNRC1, VEZF1, SLITRK4, RAB11B, BAIAP2, PHOX2B, PPHLN1, TARDBP, DLGAP2, ASPNAT, JMJD1C, PAIP2, NRXN2, SLC12A5, TUBGCP3, KDM4A, ST8SIA1, CCDC126, SMURF1, CCDC62, SBSPON, ANKRD40, EID1, OLIG3,
ZFYVE9, LHX6, EP300, SKI, EIF5A, GPR3, RALGPS1, GRK3, NEO1, ZFHX3, EBF3, DEDD, BCL2L1, RAPGEF1, KLHL5, ZIC2, CXXC1, BHLHE41, MMRN1, BCLAF1, TNRC6A, RPS6KA3, CBLL1, ENAH, NPTXR,
PFN2, IGF1R, CASZ1, LANCL2, NIPBL, JADE2, E2F3, SLC25A26, EZR, FBXO28, TMEM128, MAFK, ZFP36L1, NPAS3, EIF4EBP2, REV3L, ACTR1A, ARID4B, CAPN6, SH3RF3, STAC, PPP3CA, FAM91A1, GALNT1, UBE2N,
TRAPPC10, BEND4, MAML1, POU2F1, NRK, GAB1, SPAST, PPP2R5E, BCAP29, INO80D, LIMS1, GMFB, TUSC3, EPS15, CLOCK, ATP6V1C1, ARHGAP5, PPARGC1B, INTS6, GNG12, SMYD4, IQSEC1, NFIB, PDGFD, CBL,
MAGT1, WIPI2, TENT4B, NDC1, CASK, DIDO1, ADAT2, HTR2C, FAM114A1, MSI1, SCAMP4, EARS2, NDFIP2, SUDS3, ZNF507, SEC23IP, PSMD2, PTCH1, FXR1, PTPDC1, ARID4A, MIEF1, MAP4K4, PURA, RBM12,
ARHGAP12, CNOT2, PRICKLE2, SH3PXD2A, NTM, MIPOL1, SPATC1L, TRERF1, GDF11, RASAL2, MYCBP, NUP43, DLG1, THBS2, IMPACT, GPCPD1, CBX5, DLC1, SIK2, CALML4, UBE2E1, PGK1, PPM1K, PRDM2, RBM33,
TAB2, EPHB2, FGF7, NEDD4, DYRK2, SLC26A2, PHACTR2, MCF2L, CELF2, SLC44A1, SHTN1, PRRT2, SYT6, KAT6B, NEUROG2, RBMS3, GTPBP2, LHFPL2, PAG1, RALBP1, NEXMIF, TSLP, PSMD5, HNRNPU, MARS2,
SNX9, CAMSAP2, SNN, NOVA1, BTG1, SLC35B4, ZMAT3, PLCL1, INPP5A, SET, TOX, PIK3R1, PTP4A1, ZNF236, FAM219A, LRRTM3, SP3, SPRYD7, DPP10, CHD7, ZNF148, FOXO1, SLC49A4, PRICKLE1, COPS2,
GNG4, MYO10, MYT1L, ZNF609, CPEB2, IVD, AMOTL2, TBC1D30, RNF138, ARRDC3, CRLS1, EPHA3, RIC8B, PITPNM3, MBNL1, MGAT4A, TCF4, REEP3, PARVA, ALCAM, ATXN7, FAM199X, DIPK2B, ZBTB47, COL5A1,
SOS1, USP46, MEF2C, GZF1, NUFIP2, KLHL24, GTPBP1, GPR180, TM9SF3, SH3TC2, BICD2, ZNF518A, EBF1, HMGB1, CCDC88A, ZBTB21, AEBP2, CRTAP, ONECUT2, PPARGC1A, XIAP, ITPR2, CREBZF, FAT3, C17orf75,
KLHL15, RIMS4, NCOA3, PDLIM5, RALGAPA2, NR4A3, PGM2L1, RBM8A, SSR1, PRDM16, RNF8, PGR, NEBL, ACVR2B, SLC24A2, TSHZ2, AGPAT5, CPEB3, CNTN2, GNA12, BTBD9, SAMD12, OTUD7B, FBXO45, SIX4,
RUNX1T1, KIAA1549L, MID2, SHANK2, TPD52, ENTPD7, JADE1, SEPTIN11, SRSF1, AAK1, KLF13, SNX22, GNG2, NEDD4L, YPEL2, MCTP2, BNC2, C1orf21, RBFOX2, PRTG, ZNF516

Gene list: hsa-miR-495
microRNA 495. microRNAs (miRNAs) are short (20-24 nt) non-coding RNAs that are involved in post-transcriptional regulation of gene expression in multicellular organisms by affecting both the stability and translation of mRNAs. miRNAs are transcribed by RNA polymerase II as part of capped and polyadenylated primary transcripts (pri-miRNAs) that can be either protein-coding or non-coding. The primary transcript is cleaved by the Drosha ribonuclease III enzyme to produce an approximately 70-nt stem-loop precursor miRNA (pre-miRNA), which is further cleaved by the cytoplasmic Dicer ribonuclease to generate the mature miRNA and antisense miRNA star (miRNA*) products. The mature miRNA is incorporated into a RNA-induced silencing complex (RISC), which recognizes target mRNAs through imperfect base pairing with the miRNA and most commonly results in translational inhibition or destabilization of the target mRNA. The RefSeq represents the predicted microRNA stem-loop. [provided by RefSeq, Sep 2009] (NCBI Entrez Gene Database, 574453)
Link: http://www.targetscan.org/cgi-bin/targetscan/vert_70/targetscan.cgi?mirg=hsa-miR-495
